Organism: Mus musculus
Source: TransmiR v3, ChIP-seq

Level 1: binding at a predicted promoter (100):
mmu-let-7g, mmu-mir-101c, mmu-mir-106a, mmu-mir-1195, mmu-mir-12192, mmu-mir-124-2, mmu-mir-126a, mmu-mir-126b, mmu-mir-129-1, mmu-mir-130a, mmu-mir-135b, mmu-mir-139, mmu-mir-152, mmu-mir-181c, mmu-mir-181d, mmu-mir-1893, mmu-mir-1898, mmu-mir-18b, mmu-mir-1951, mmu-mir-1955, mmu-mir-1962, mmu-mir-1968, mmu-mir-199a-2, mmu-mir-19b-2, mmu-mir-204,
mmu-mir-20b, mmu-mir-214, mmu-mir-23b, mmu-mir-24-1, mmu-mir-26a-1, mmu-mir-27b, mmu-mir-290b, mmu-mir-292b, mmu-mir-3059, mmu-mir-3074-1, mmu-mir-3083b, mmu-mir-3089, mmu-mir-3095, mmu-mir-3097, mmu-mir-3098, mmu-mir-30c-1, mmu-mir-30e, mmu-mir-32, mmu-mir-326, mmu-mir-340, mmu-mir-342, mmu-mir-363, mmu-mir-3967, mmu-mir-455, mmu-mir-5046,
mmu-mir-5098, mmu-mir-5104b, mmu-mir-5113, mmu-mir-5123, mmu-mir-5126, mmu-mir-6347, mmu-mir-6372, mmu-mir-6374, mmu-mir-6394, mmu-mir-6407, mmu-mir-6410, mmu-mir-675, mmu-mir-6769b, mmu-mir-6899, mmu-mir-6911, mmu-mir-6921, mmu-mir-6922, mmu-mir-6927, mmu-mir-6935, mmu-mir-6957, mmu-mir-6967-2, mmu-mir-6969, mmu-mir-6990, mmu-mir-7002, mmu-mir-7003,
mmu-mir-7005, mmu-mir-701, mmu-mir-7011, mmu-mir-7044, mmu-mir-7047, mmu-mir-7071, mmu-mir-7074, mmu-mir-7079, mmu-mir-708, mmu-mir-7082, mmu-mir-7085, mmu-mir-7221, mmu-mir-7223, mmu-mir-7229, mmu-mir-759, mmu-mir-7653, mmu-mir-7662, mmu-mir-7671, mmu-mir-7682, mmu-mir-8100, mmu-mir-8112, mmu-mir-8120, mmu-mir-92a-2, mmu-mir-92b, mmu-mir-9b-2

Level 2: binding at a promoter supported by high-throughput data (54):
mmu-mir-103-1, mmu-mir-133a-2, mmu-mir-1892, mmu-mir-1a-1, mmu-mir-211, mmu-mir-2139, mmu-mir-26a-2, mmu-mir-28a, mmu-mir-290a, mmu-mir-291a, mmu-mir-291b, mmu-mir-292a, mmu-mir-293, mmu-mir-294, mmu-mir-295, mmu-mir-302a, mmu-mir-302b, mmu-mir-302c, mmu-mir-302d, mmu-mir-3067, mmu-mir-3094, mmu-mir-3103, mmu-mir-320, mmu-mir-367, mmu-mir-5114,
mmu-mir-5130, mmu-mir-546, mmu-mir-5624, mmu-mir-6392, mmu-mir-677, mmu-mir-678, mmu-mir-690, mmu-mir-6908, mmu-mir-6909, mmu-mir-6918, mmu-mir-6930, mmu-mir-6932, mmu-mir-6937, mmu-mir-6947, mmu-mir-6968, mmu-mir-6997, mmu-mir-6998, mmu-mir-700, mmu-mir-7020, mmu-mir-7039, mmu-mir-704, mmu-mir-7041, mmu-mir-7043, mmu-mir-705, mmu-mir-7081,
mmu-mir-7651, mmu-mir-7677, mmu-mir-8114, mmu-mir-9768

Transcription factor: Dnttip1 (deoxynucleotidyltransferase, terminal, interacting protein 1)
